Disease: nephronophthisis 12
Species: Homo sapiens
Database: GenCC gene-disease validity submissions
Identifier: MONDO:0013442

Genes (1):
- TTC21B (tetratricopeptide repeat domain 21B): limited (autosomal dominant, Ambry Genetics); definitive (autosomal recessive, ClinGen) PMID:18327258 PMID:21258341; strong (autosomal recessive, Labcorp Genetics (formerly Invitae)) PMID:21068128 PMID:21258341; strong (autosomal recessive, PanelApp Australia) PMID:18327258 PMID:21258341
